GO term: de novo centriole assembly involved in multi-ciliated epithelial cell differentiation
Species: Danio rerio
Database: Gene Ontology annotations
Description: Centriole assembly in which a centriole arises de novo by a process involving an electron-dense structure known as a deuterosome, rather than by duplication of an existing centriole, and occurring as part of multi-ciliated epithelial cell differentiation.
Identifier: GO:0098535
Synonyms: de novo centriole assembly via deuterosome
Parent terms: is a de novo centriole assembly; part of multi-ciliated epithelial cell differentiation
Aspect: biological process
Evidence codes: IBA biological aspect of ancestor; ISS sequence or structural similarity

Genes annotated directly (2):
- cep63 (centrosomal protein 63): involved in, IBA
- plk4 (polo-like kinase 4 (Drosophila)): involved in, ISS
